Organism: Mus musculus
Source: Rat Genome Database disease ontology annotations
Evidence codes: IMP mutant phenotype; ISO sequence orthology

Genes annotated directly (8):
- Mif (macrophage migration inhibitory factor (glycosylation-inhibiting factor)): ISO PMID:17295350
- Kras (Kras proto-oncogene, GTPase): ISO from ClinVar PMID:16474405
- Zeb2 (zinc finger E-box binding homeobox 2): ISO from ClinVar PMID:16053902
- Kcnj2 (potassium inwardly-rectifying channel, subfamily J, member 2): ISO from ClinVar PMID:12148092
- Notch2 (notch 2): ISO from ClinVar PMID:25741868
- Sos1 (SOS Ras/Rac guanine nucleotide exchange factor 1): ISO from ClinVar PMID:17143285
- Ptpn11 (protein tyrosine phosphatase, non-receptor type 11): ISO from ClinVar PMID:11704759
- Gja1 (gap junction protein, alpha 1): IMP PMID:27899284

Further genes annotated to more specific terms (3):
- Itga9 (integrin alpha 9)
- Pkd1l1 (polycystic kidney disease 1 like 1)
- Elk3 (ETS transcription factor ELK3)

Disease: Chylothorax
The presence of chyle in the thoracic cavity. (Dorland, 27th ed)
Identifier: DOID:9007840
Parent terms: is a pleural disease
Child terms with annotated genes: congenital chylothorax (3)
